rRNA modification
Macaca mulatta, Gene Ontology annotations

The covalent alteration of one or more nucleotides within an rRNA molecule to produce an rRNA molecule with a sequence that differs from that coded genetically.

Identifier: GO:0000154
Parent terms: is a rRNA processing; is a RNA modification
Child terms with annotated genes: rRNA pseudouridine synthesis (9); rRNA methylation (18); rRNA acetylation (1)
Aspect: biological process
Evidence codes: IBA biological aspect of ancestor; IEA electronic annotation

Genes annotated directly (1):
- MRM1 (mitochondrial rRNA methyltransferase 1): involved in, IBA

Genes annotated directly: involved in, IEA (5):
DIMT1 NAT10 TFB1M TFB2M METTL25B

Further genes annotated to more specific terms (23):
NSUN5, NHP2, TRMT112, RPUSD3, NOP2, FTSJ3, NOP10, METTL5, ALG9, DKC1, FDXACB1, RPUSD1, ZCCHC4, GAR1, BUD23, FBL, MRM2, RPUSD2, RPUSD4, FBLL1, EMG1, METTL15, TSR3
